PD228420
Homo sapiens, Probes & Drugs

Targets (11):
- RORC (RAR related orphan receptor C): biochemical pActivity 4.45
- APBA1 (amyloid beta precursor protein binding family A member 1): biochemical pActivity 4.73
- ATM (ATM serine/threonine kinase): biochemical pActivity 4.4
- HPGD (15-hydroxyprostaglandin dehydrogenase): biochemical pActivity 4.5
- HTT (huntingtin): biochemical pActivity 4.65
- FFP: biochemical pActivity 4.45
- HSD17B10 (hydroxysteroid 17-beta dehydrogenase 10): biochemical pActivity 6.3
- CACNA1B (calcium voltage-gated channel subunit alpha1 B): biochemical pActivity 4.73
- MAPT (microtubule associated protein tau): biochemical pActivity 4.5
- TGR: biochemical pActivity 5.15
- ALDH1A1 (aldehyde dehydrogenase 1 family member A1): biochemical pActivity 6.35
